retinitis pigmentosa 49
Rattus norvegicus, Rat Genome Database disease ontology annotations

A retinitis pigmentosa that has material basis in mutation in the CNGA1 gene on chromosome 4p12.

Identifier: DOID:0110377
Synonyms: CNGA1-RELATED RETINOPATHY; progressive retinal atrophy, CNGA1-related; progressive retinal atrophy, due to CNGA1; RP49
Parent terms: is a retinitis pigmentosa
Evidence codes: ISO sequence orthology; ISS sequence or structural similarity

Genes annotated directly (1):
- Cnga1 (cyclic nucleotide gated channel subunit alpha 1): ISO from OMIM; ISS from MouseDO
